iModulon: Carbon Starvation-2 iModulon
Species: Pseudomonas syringae pv. tomato DC3000
Database: iModulonDB, dataset modulome
Function: Inositol phosphate and galactose metabolism
Category: Metabolism
Method: independent component analysis of an RNA expression compendium
Expression variance explained: 1.43%

Member genes:
- PSPTO_1697: hypothetical protein
- PSPTO_RS09680: hypothetical protein
- PSPTO_2132: SgcJ/EcaC family oxidoreductase [Function unknown]
- eda-2 (PSPTO_2178): 2-dehydro-3-deoxy-6-phosphogalactonate aldolase [Carbohydrate transport and metabolism]
- dgoD (PSPTO_2179): galactonate dehydratase [Cell wall/membrane/envelope biogenesis]
- PSPTO_2180: MFS transporter [Carbohydrate transport and metabolism]
- galM (PSPTO_2636): galactose mutarotase [Carbohydrate transport and metabolism]
- araH (PSPTO_2640): L-arabinose ABC transporter permease AraH [Inorganic ion transport and metabolism]
- PSPTO_2722: Gfo/Idh/MocA family oxidoreductase [Function unknown]
- PSPTO_3077: alkene reductase [Energy production and conversion]
- PSPTO_3290: OprD family porin [Function unknown]
- PSPTO_3488: ABC transporter permease [Inorganic ion transport and metabolism]
- PSPTO_3489: sugar ABC transporter ATP-binding protein [Inorganic ion transport and metabolism]
- PSPTO_3490: sugar ABC transporter substrate-binding protein [Carbohydrate transport and metabolism]
- PSPTO_3493: sugar phosphate isomerase/epimerase [Carbohydrate transport and metabolism]
- iolG (PSPTO_3494): Gfo/Idh/MocA family oxidoreductase [Function unknown]
- iolD (PSPTO_3495): 3D-(3,5/4)-trihydroxycyclohexane-1,2-dione acylhydrolase (decyclizing) [Amino acid transport and metabolism]
- iolI (PSPTO_3496): TIM barrel protein [Carbohydrate transport and metabolism]
- mmsA-3 (PSPTO_3497): CoA-acylating methylmalonate-semialdehyde dehydrogenase [Energy production and conversion]
- iolB (PSPTO_3498): 5-deoxy-glucuronate isomerase [Carbohydrate transport and metabolism]
- iolE (PSPTO_3499): myo-inosose-2 dehydratase [Carbohydrate transport and metabolism]
- iolC (PSPTO_3500): 5-dehydro-2-deoxygluconokinase [Coenzyme transport and metabolism]
- PSPTO_3675: 1-aminocyclopropane-1-carboxylate deaminase [Amino acid transport and metabolism]
- PSPTO_3770: hypothetical protein [Function unknown]
- PSPTO_3771: MFS transporter [Carbohydrate transport and metabolism]
- PSPTO_3772: dihydroxy-acid dehydratase [Amino acid transport and metabolism]
- PSPTO_RS25995: immunity protein Imm5
